PLA2G4A (Homo sapiens): relations recorded in MSigDB transcription factor motif sets

PLA2G4A has its expression controlled by CEBPA; CEBPB; CEBPD; HNF1A; LEF1; MYC; MYCN; SPI1.